Organism: Gallus gallus
Source: Gene Ontology annotations
Aspect: molecular function
Evidence codes: IBA biological aspect of ancestor; IEA electronic annotation; ISS sequence or structural similarity; TAS traceable author statement

Genes annotated directly (15):
- KLHL9 (kelch like family member 9): contributes to, ISS
- RNF152 (ring finger protein 152): enables, ISS; IEA
- RNF20 (ring finger protein 20): contributes to, IEA | enables, IEA
- STUB1 (STIP1 homology and U-box containing protein 1): enables, IEA; ISS
- TRAF6 (TNF receptor associated factor 6): enables, TAS; IEA
- DTL (denticleless E3 ubiquitin protein ligase homolog): contributes to, IEA; ISS
- RBX1 (ring-box 1): contributes to, IEA | enables, IEA
- CBLL1 (Cbl proto-oncogene like 1): enables, ISS
- MAEA (macrophage erythroblast attacher, E3 ubiquitin ligase): contributes to, IBA | enables, IEA
- HACE1 (HECT domain and ankyrin repeat containing E3 ubiquitin protein ligase 1): enables, IEA; ISS
- TRIM71 (tripartite motif containing 71): enables, ISS
- KLHL20 (kelch like family member 20): contributes to, ISS
- RNF13 (ring finger protein 13): enables, ISS; IEA
- RAG1 (recombination activating 1): enables, IEA; ISS
- RMND5A (required for meiotic nuclear division 5 homolog A): contributes to, IBA | enables, IEA

Genes annotated directly: enables, IEA (117):
- RC3H1 (ring finger and CCCH-type domains 1)
- TOPORS (TOP1 binding arginine/serine rich protein)
- RNF217 (ring finger protein 217)
- UBE2E1 (ubiquitin conjugating enzyme E2 E1)
- RNF43 (ring finger protein 43)
- HECW1 (HECT, C2 and WW domain containing E3 ubiquitin protein ligase 1)
- UBE2Q1 (ubiquitin conjugating enzyme E2 Q1)
- RNF41 (ring finger protein 41)
- UBE2G1 (ubiquitin conjugating enzyme E2 G1)
- UBE4B (ubiquitination factor E4B)
- UBE3C (ubiquitin protein ligase E3C)
- RNF19A (ring finger protein 19A, RBR E3 ubiquitin protein ligase)
- RNF157 (ring finger protein 157)
- RNF8 (ring finger protein 8)
- FBXO11 (F-box protein 11)
- UHRF1 (ubiquitin like with PHD and ring finger domains 1)
- ANKIB1 (ankyrin repeat and IBR domain containing 1)
- RNF220 (ring finger protein 220)
- LOC100859273
- UBE2E3 (ubiquitin conjugating enzyme E2 E3)
- UBR1 (ubiquitin protein ligase E3 component n-recognin 1)
- UBOX5 (U-box domain containing 5)
- BIRC8 (baculoviral IAP repeat containing 8)
- HERC1 (HECT and RLD domain containing E3 ubiquitin protein ligase family member 1)
- FBXL14 (F-box and leucine rich repeat protein 14)
- TRAF7 (TNF receptor associated factor 7)
- TRAIP (TRAF interacting protein)
- NHLRC1 (NHL repeat containing E3 ubiquitin protein ligase 1)
- RNF7 (ring finger protein 7)
- UBE2H (ubiquitin conjugating enzyme E2 H)
- RBBP6 (RB binding protein 6, ubiquitin ligase)
- FBXW11 (F-box and WD repeat domain containing 11)
- MARCHF8 (membrane associated ring-CH-type finger 8)
- SMURF1 (SMAD specific E3 ubiquitin protein ligase 1)
- ZFP91 (ZFP91 ZFP91 zinc finger protein)
- NEURL1 (neuralized E3 ubiquitin protein ligase 1)
- UBR3 (ubiquitin protein ligase E3 component n-recognin 3 (putative))
- SIAH2 (siah E3 ubiquitin protein ligase 2)
- CDC34 (cell division cycle 34, ubiqiutin conjugating enzyme)
- RNF144B (ring finger protein 144B)
- TRIM24 (tripartite motif containing 24)
- TTC3 (tetratricopeptide repeat domain 3)
- SIAH1 (siah E3 ubiquitin protein ligase 1)
- UBE2T (ubiquitin conjugating enzyme E2 T)
- LOC422513
- TRIM28 (tripartite motif containing 28)
- RFWD3 (ring finger and WD repeat domain 3)
- G2E3 (G2/M-phase specific E3 ubiquitin protein ligase)
- TRIM2 (tripartite motif containing 2)
- MIB2 (mindbomb E3 ubiquitin protein ligase 2)
- TRIM33 (tripartite motif containing 33)
- CBLB (Cbl proto-oncogene B)
- TRIM32 (tripartite motif containing 32)
- LTN1 (listerin E3 ubiquitin protein ligase 1)
- PDZRN3 (PDZ domain containing ring finger 3)
- TRIM23 (tripartite motif containing 23)
- ARIH2 (ariadne RBR E3 ubiquitin protein ligase 2)
- UBE2B (ubiquitin conjugating enzyme E2 B)
- RNF208 (ring finger protein 208)
- LRSAM1 (leucine rich repeat and sterile alpha motif containing 1)
- PCASP1 (paracaspase 1)
- TRIP12 (thyroid hormone receptor interactor 12)
- RNF6 (ring finger protein 6)
- HECTD4 (HECT domain containing E3 ubiquitin protein ligase 4)
- HERC3 (HECT and RLD domain containing E3 ubiquitin protein ligase 3)
- MUL1 (mitochondrial E3 ubiquitin protein ligase 1)
- HECTD1 (HECT domain E3 ubiquitin protein ligase 1)
- TRIM37 (tripartite motif containing 37)
- SHPRH (SNF2 histone linker PHD RING helicase)
- RNF14 (ring finger protein 14)
- RNF139 (ring finger protein 139)
- ZNRF1 (zinc and ring finger 1)
- RNF25 (ring finger protein 25)
- CBL (Cbl proto-oncogene)
- AMFR (autocrine motility factor receptor)
- AREL1 (apoptosis resistant E3 ubiquitin protein ligase 1)
- UBE3A (ubiquitin protein ligase E3A)
- MIB1 (mindbomb E3 ubiquitin protein ligase 1)
- FANCL (Fanconi anemia complementation group L)
- PPIL2 (peptidylprolyl isomerase like 2)
- MGRN1 (mahogunin ring finger 1)
- HECTD2 (HECT domain E3 ubiquitin protein ligase 2)
- TRIM65 (tripartite motif containing 65)
- A0A8V0XMN9
- WWP1 (WW domain containing E3 ubiquitin protein ligase 1)
- UBE2O (ubiquitin conjugating enzyme E2 O)
- ARIH1 (ariadne RBR E3 ubiquitin protein ligase 1)
- BIRC6 (baculoviral IAP repeat containing 6)
- MDM2 (MDM2 proto-oncogene)
- RNF144A (ring finger protein 144A)
- A0A8V0X6A1
- WDSUB1 (WD repeat, sterile alpha motif and U-box domain containing 1)
- MUL1L (mitochondrial E3 ubiquitin protein ligase 1 like)
- BRAP (BRCA1 associated protein)
- HERC4 (HECT and RLD domain containing E3 ubiquitin protein ligase 4)
- DTX3L (deltex E3 ubiquitin ligase 3L)
- RNF5 (ring finger protein 5)
- RLIM (ring finger protein, LIM domain interacting)
- UBE2Q2 (ubiquitin conjugating enzyme E2 Q2)
- RNF19B (ring finger protein 19B)
- UHRF2 (ubiquitin like with PHD and ring finger domains 2)
- SMURF2 (SMAD specific E3 ubiquitin protein ligase 2)
- UBE3B (ubiquitin protein ligase E3B)
- MYLIP (myosin regulatory light chain interacting protein)
- HERC2 (HECT and RLD domain containing E3 ubiquitin protein ligase 2)
- NEDD4L (NEDD4 like E3 ubiquitin protein ligase)
- UBE2G2 (ubiquitin conjugating enzyme E2 G2)
- HECW2 (HECT, C2 and WW domain containing E3 ubiquitin protein ligase 2)
- ITCH (itchy E3 ubiquitin protein ligase)
- PARK2 (parkin RBR E3 ubiquitin protein ligase)
- UBE4A (ubiquitination factor E4A)
- WWP2 (WW domain containing E3 ubiquitin protein ligase 2)
- ZNRF3 (zinc and ring finger 3)
- UBE2K (ubiquitin conjugating enzyme E2 K)
- UBR5 (ubiquitin protein ligase E3 component n-recognin 5)
- NEDD4 (NEDD4 E3 ubiquitin protein ligase)
- TRIM3 (tripartite motif containing 3)

Genes annotated directly: enables, IEA; IBA (12):
- MARCHF4 (membrane associated ring-CH-type finger 4)
- RNF219 (ring finger protein 219)
- MARCHF11 (membrane associated ring-CH-type finger 11)
- CNOT4 (CCR4-NOT transcription complex subunit 4)
- BRCA1 (BRCA1 DNA repair associated)
- RNF103 (ring finger protein 103)
- HECTD3 (HECT domain E3 ubiquitin protein ligase 3)
- RNF213 (ring finger protein 213)
- RSPRY1 (ring finger and SPRY domain containing 1)
- RNF168 (ring finger protein 168)
- RNF123 (ring finger protein 123)
- PRPF19 (pre-mRNA processing factor 19)

Genes annotated directly: enables, IBA (11):
- MARCHF3 (membrane associated ring-CH-type finger 3)
- RNF169 (ring finger protein 169)
- RNF113B (ring finger protein 113B)
- Lnx2b (ligand of Numb protein X 2-like)
- RNF214 (ring finger protein 214)
- LOC101749023 (uncharacterized LOC101749023)
- MARCHF2 (membrane associated ring-CH-type finger 2)
- TRIM36 (tripartite motif containing 36)
- RNF128 (ring finger protein 128, E3 ubiquitin protein ligase)
- RNF141 (ring finger protein 141)
- NSMCE1 (NSE1 homolog, SMC5-SMC6 complex component)

Genes annotated directly: enables, IBA; IEA (6):
- CHFR (checkpoint with forkhead and ring finger domains)
- TRAF2 (TNF receptor associated factor 2)
- RNF146 (ring finger protein 146)
- RNF182 (ring finger protein 182)
- TNFAIP3 (TNF alpha induced protein 3)
- LNX1 (ligand of numb-protein X 1)

Genes annotated directly: contributes to, IEA (5):
- CUL3 (cullin 3)
- KLHL42 (kelch like family member 42)
- BCOR (BCL6 corepressor)
- BARD1 (BRCA1 associated RING domain 1)
- KLHL21 (kelch like family member 21)

Further genes annotated to more specific terms (174):
A0A8V0X6G2, A0A8V0X9J9, A0A8V0XAP5, A0A8V0XIN7, A0A8V0XJM7, A0A8V0XJS9, A0A8V0XKH9, A0A8V0XM33, A0A8V0XQP6, A0A8V0XUF9, A0A8V0XUL5, A0A8V0XV20, A0A8V0XWL4, A0A8V0XWX5, A0A8V0XX19, A0A8V0Y350, A0A8V0ZH27, A0A8V1A2P9, A0A8V1A2Q4, A0A8V1A4J6, A0A8V1A6L3, A0A8V1A8S5, A0A8V1ABE8, A0A8V1AD49, A0A8V1AEG2,
A0A8V1AGG9, AKTIP, ANAPC10, ARK2N, ASB1, ASB12, ASB2, BBTN1, BBTN2, BFAR, BIRC2, BIRC7, BSPRY, CDC42, CUL4A, DTX1, DTX2, DTX4, E4F1, FANCF, FBXO2, FBXO30, FBXO40, IRF2BPL, JADE2,
KCMF1, LOC100858742, LOC101747452, LOC101747625, LOC101750143, LOC101751153, LOC107050103, LOC107055494, LOC112530081, LOC112531052, LOC112532918, LOC121106446, LOC121109261, LOC121112228, LOC416263, LOC420374, LOC422426, LOC431003, LOC769884, LONRF1, LONRF2, LONRF3, MARCHF1, MARCHF5, MARCHF6,
MARCHF7, MID1, MID2, MKRN2, MKRN4P, MSL2, MYCBP2, NEURL1B, NEURL2, NEURL4, NFX1, NHLRC3, PCGF5, PELI2, PELI3, PEX10, PEX2, PIAS4, PJA2, RAD18, RAD54L2, RC3H2, RCHY1, RFFL, RFWD2,
RNF10, RNF111, RNF114, RNF122, RNF126, RNF130, RNF138, RNF145, RNF149, RNF150, RNF151, RNF165, RNF166, RNF170, RNF180, RNF19AL, RNF2, RNF215, RNF216, RNF223, RNF26, RNF34, RNF4, RNF44, RNFT1,
RNFT2, SH3RF1, SH3RF2, SH3RF3, SIAH3, TMEM129, TRAF1, TRAF3, TRAF3IP2, TRAF5, TRIM105, TRIM25, TRIM27.1, TRIM27.2, TRIM35, TRIM39.2, TRIM41, TRIM45, TRIM50, TRIM54, TRIM55, TRIM58, TRIM59, TRIM63, TRIM66,
TRIM7.1, TRIM7.2, TRIM8, TRIM9, UBE2A, UBE2D2, UBE2D3, UBE2J1, UBE2J2, UBE2L3, UBE2QL1, UBE2R2, UBE2R2L, UBE2U, UBE2W, UBE2Z, UBE3D, UBR2, UBR4, UBR7, VPS18, WDR24, ZNF598, ZNRF2

GO term: ubiquitin-protein transferase activity
Catalysis of the transfer of ubiquitin from one protein to another via the reaction X-Ub + Y = Y-Ub + X, where both X-Ub and Y-Ub are covalent linkages.
Identifier: GO:0004842
Parent terms: is a ubiquitin-like protein transferase activity
Child terms with annotated genes: ubiquitin protein ligase activity (293); ubiquitin conjugating enzyme activity (27)
